Organism: Homo sapiens
Source: miEAA, miRWalk GO mature

microRNAs (1):
hsa-miR-423-5p

microRNA set: GO0072221 metanephric distal convoluted tubule development
